Relations of Homo sapiens PDK1 in curated interaction databases, through Pathway Commons

PDK1 interacts with AARS2 (IntAct/BioGRID) [PMID 29568061, 34079125]; AASS (IntAct/BioGRID) [PMID 29568061]; ABHD10 (IntAct/BioGRID) [PMID 29568061]; ACAA2 (IntAct/BioGRID) [PMID 29568061]; ACAD9 (IntAct/BioGRID) [PMID 28514442, 29568061, 32877691, 33961781]; ACADM (IntAct/BioGRID) [PMID 29568061]; ACADSB (IntAct/BioGRID) [PMID 29568061]; ACADVL (IntAct/BioGRID) [PMID 29568061]; ACAT1 (IntAct/BioGRID) [PMID 29568061]; ACO2 (IntAct/BioGRID) [PMID 29568061]; ACOT1 (IntAct/BioGRID) [PMID 29568061]; ACOT2 (IntAct/BioGRID) [PMID 29568061]; ACOT9 (IntAct/BioGRID) [PMID 29568061]; AFG3L2 (IntAct/BioGRID) [PMID 29568061]; AK3 (IntAct/BioGRID) [PMID 29568061]; AK4 (IntAct/BioGRID) [PMID 29568061]; AKT1 (BIND/IntAct/BioGRID) [PMID 15678105, 27166089, 27505672, 34278744]; AKT2 (IntAct) [PMID 27505672]; ALAS1 (IntAct/BioGRID) [PMID 29568061]; ALDH18A1 (IntAct/BioGRID) [PMID 29568061]; ALDH1B1 (IntAct/BioGRID) [PMID 29568061]; ALDH2 (IntAct/BioGRID) [PMID 29568061]; ALDH4A1 (IntAct/BioGRID) [PMID 29568061]; ANGEL2 (IntAct/BioGRID) [PMID 29568061]; APLNR (BioGRID) [PMID 28514442, 33961781].
PDK1 interacts with APP (IntAct) [PMID 32814053]; ARNT (BioGRID) [PMID 25974097]; ATG4A (IntAct/BioGRID) [PMID 26496610]; ATP5F1B (IntAct/BioGRID) [PMID 28892042, 29568061]; ATP5F1C (IntAct/BioGRID) [PMID 29568061]; ATP5F1D (IntAct/BioGRID) [PMID 29568061]; ATP5PB (IntAct/BioGRID) [PMID 29568061]; ATP5PD (IntAct/BioGRID) [PMID 29568061]; ATP5PF (IntAct/BioGRID) [PMID 29568061]; ATP5PO (IntAct/BioGRID) [PMID 29568061]; ATPAF1 (IntAct/BioGRID) [PMID 29568061]; ATPAF2 (IntAct/BioGRID) [PMID 29568061]; AUH (BioGRID) [PMID 32877691]; AVPR2 (BioGRID) [PMID 33961781]; BCKDHA (IntAct/BioGRID) [PMID 29568061]; BCKDHB (IntAct/BioGRID) [PMID 29568061]; BCLAF1 (IntAct/BioGRID) [PMID 32707033]; BIN1 (BioGRID) [PMID 36068586]; BLVRA (BioGRID) [PMID 27166089]; C1QBP (IntAct/BioGRID) [PMID 28892042, 32877691]; C8orf82 (IntAct/BioGRID) [PMID 29568061]; C9orf78 (BioGRID) [PMID 35241646]; CARS2 (IntAct/BioGRID) [PMID 29568061]; CBFA2T3 (BioGRID) [PMID 25974097]; CCDC93 (IntAct/BioGRID) [PMID 26496610].
PDK1 interacts with CCT2 (IntAct/BioGRID) [PMID 32707033]; CCT3 (IntAct/BioGRID) [PMID 32707033]; CCT4 (IntAct/BioGRID) [PMID 32707033]; CCT5 (IntAct/BioGRID) [PMID 32707033]; CCT6A (IntAct/BioGRID) [PMID 32707033]; CCT7 (IntAct/BioGRID) [PMID 32707033]; CCT8 (IntAct/BioGRID) [PMID 32707033]; CD80 (BioGRID) [PMID 33961781]; CELF2 (IntAct/BioGRID) [PMID 26496610]; CFTR (IntAct) [PMID 36012204]; CIRBP (IntAct/BioGRID) [PMID 32707033]; CLPP (IntAct/BioGRID) [PMID 29568061, 32628020]; CLPX (IntAct/BioGRID) [PMID 29568061]; COG4 (IntAct/BioGRID) [PMID 26496610]; COL4A5 (IntAct/BioGRID) [PMID 26496610]; COQ5 (IntAct/BioGRID) [PMID 29568061]; COX4I1 (IntAct/BioGRID) [PMID 29568061]; COX5B (IntAct/BioGRID) [PMID 29568061]; COX8A (BioGRID) [PMID 34079125]; CRBN (BioGRID) [PMID 28514442, 33961781]; CS (BioGRID) [PMID 32877691, 34079125]; CXCR4 (BioGRID) [PMID 33961781]; DAP3 (IntAct/BioGRID) [PMID 29568061]; DARS2 (IntAct/BioGRID) [PMID 29568061]; DDX28 (IntAct) [PMID 28892042].
PDK1 interacts with DENR (BioGRID) [PMID 28514442, 33961781]; DHRS2 (HPRD) [PMID 11279232]; DHTKD1 (IntAct/BioGRID) [PMID 29568061]; DHX30 (BioGRID) [PMID 32877691]; DLAT (IntAct/BioGRID) [PMID 11978179, 28892042, 29568061]; DLD (IntAct/HPRD) [PMID 7864652, 28892042]; DLST (IntAct/BioGRID) [PMID 28892042, 29568061]; DUT (IntAct/BioGRID) [PMID 29568061]; ECH1 (IntAct/BioGRID) [PMID 29568061]; ECHS1 (IntAct/BioGRID) [PMID 29568061]; ECI2 (IntAct/BioGRID) [PMID 29568061]; EGFR (BioGRID) [PMID 24797263]; ELAC2 (IntAct/BioGRID) [PMID 29568061]; EPAS1 (IntAct) [PMID 17024177]; ERAL1 (IntAct/BioGRID) [PMID 28892042, 29568061]; ETFA (IntAct/BioGRID) [PMID 29568061]; ETFB (IntAct/BioGRID) [PMID 29568061]; FASTKD2 (IntAct) [PMID 28892042]; FASTKD5 (BioGRID) [PMID 32877691]; FGFR1 (BioGRID) [PMID 22195962]; FHIP1B (IntAct) [PMID 34882091]; FHIP2B (IntAct) [PMID 34882091]; FLAD1 (IntAct/BioGRID) [PMID 29568061]; FMC1 (IntAct/BioGRID) [PMID 29568061]; FOXD4 (BioGRID) [PMID 28514442, 33961781].
PDK1 interacts with FPR1 (BioGRID) [PMID 33961781]; GATB (IntAct/BioGRID) [PMID 29568061]; GATC (IntAct/BioGRID) [PMID 29568061]; GATD3 (IntAct/BioGRID) [PMID 29568061, 32877691]; GFM1 (IntAct/BioGRID) [PMID 29568061, 32877691]; GLRX5 (IntAct/BioGRID) [PMID 29568061]; GLS (IntAct/BioGRID) [PMID 29568061]; GLUD1 (IntAct/BioGRID) [PMID 29568061]; GNLY (HPRD) [PMID 11978179]; GPR17 (BioGRID) [PMID 33961781]; GRPR (BioGRID) [PMID 33961781]; GRSF1 (IntAct/BioGRID) [PMID 29395067, 29568061, 32877691]; GTPBP3 (IntAct/BioGRID) [PMID 29568061]; GUF1 (IntAct/BioGRID) [PMID 29568061]; HADHA (IntAct/BioGRID) [PMID 28892042, 29568061]; HAGH (IntAct/BioGRID) [PMID 29568061]; HARS2 (IntAct/BioGRID) [PMID 29568061]; HCST (BioGRID) [PMID 33961781]; HDGF (IntAct/BioGRID) [PMID 32707033]; HIBCH (IntAct/BioGRID) [PMID 29568061]; HIF1A (BioGRID) [PMID 25974097]; HINT2 (IntAct/BioGRID) [PMID 29568061, 32877691]; HLA-B (BioGRID) [PMID 26186194, 28514442, 33961781]; HLA-DPA1 (BioGRID) [PMID 26186194, 28514442, 33961781]; HMGA1 (IntAct/BioGRID) [PMID 32707033].
PDK1 interacts with HMGA2 (IntAct/BioGRID) [PMID 32707033]; HMGN1 (IntAct/BioGRID) [PMID 26496610, 32707033]; HSCB (IntAct/BioGRID) [PMID 28380382, 33957083]; HSD17B10 (IntAct/BioGRID) [PMID 29568061]; HSD17B8 (IntAct/BioGRID) [PMID 29568061]; HSDL2 (IntAct/BioGRID) [PMID 29568061]; HSPA5 (IntAct) [PMID 28892042]; HSPA9 (IntAct) [PMID 28892042]; HSPD1 (IntAct) [PMID 28892042]; IARS2 (IntAct/BioGRID) [PMID 29568061]; IBA57 (IntAct/BioGRID) [PMID 29568061]; IDH3A (IntAct/BioGRID) [PMID 29568061]; IDH3B (IntAct/BioGRID) [PMID 29568061]; IGHM (BioGRID) [PMID 33961781]; ILKAP (IntAct/BioGRID) [PMID 26496610]; ISCA1 (IntAct/BioGRID) [PMID 29568061]; ISCU (IntAct/BioGRID) [PMID 29568061]; ITGB3 (BioGRID) [PMID 10896934]; KARS1 (IntAct/BioGRID) [PMID 29568061]; KAT2B (BioGRID) [PMID 21775285]; KGD4 (IntAct/BioGRID) [PMID 29568061]; LAMP3 (BioGRID) [PMID 28514442, 33961781]; LAMTOR5 (BioGRID) [PMID 23241634]; LARS2 (IntAct/BioGRID) [PMID 29568061]; LETM1 (IntAct/BioGRID) [PMID 29568061].
PDK1 interacts with LONP1 (IntAct/BioGRID) [PMID 29568061, 32877691]; LRPPRC (IntAct/BioGRID) [PMID 28892042, 29568061, 32877691]; LRRC37A2 (IntAct/BioGRID) [PMID 32707033]; LSM14A (IntAct/BioGRID) [PMID 32707033]; LYPLAL1 (IntAct/BioGRID) [PMID 29568061]; LYRM4 (IntAct/BioGRID) [PMID 29568061]; LYRM7 (IntAct/BioGRID) [PMID 29568061]; MALSU1 (IntAct/BioGRID) [PMID 28892042, 29568061, 33961781]; MAX (BIND) [PMID 12808131]; MCAT (IntAct) [PMID 28892042]; MCUR1 (BioGRID) [PMID 32877691]; MDH2 (BioGRID) [PMID 32877691]; ME2 (IntAct/BioGRID) [PMID 29568061]; METTL15 (BioGRID) [PMID 32877691]; METTL17 (BioGRID) [PMID 32877691]; MGME1 (IntAct/BioGRID) [PMID 29568061]; MIEF1 (IntAct) [PMID 28892042]; MKNK1 (IntAct/BioGRID) [PMID 26496610]; MMAB (IntAct/BioGRID) [PMID 29568061]; MMUT (IntAct/BioGRID) [PMID 29568061]; MRM3 (IntAct/BioGRID) [PMID 28892042, 29568061]; MRPL1 (IntAct/BioGRID) [PMID 29568061]; MRPL10 (IntAct/BioGRID) [PMID 29568061]; MRPL12 (IntAct/BioGRID) [PMID 29568061]; MRPL13 (IntAct/BioGRID) [PMID 29568061].
PDK1 interacts with MRPL14 (IntAct/BioGRID) [PMID 29568061]; MRPL15 (IntAct/BioGRID) [PMID 29568061]; MRPL21 (IntAct/BioGRID) [PMID 29568061]; MRPL24 (IntAct/BioGRID) [PMID 29568061]; MRPL27 (IntAct/BioGRID) [PMID 29568061]; MRPL28 (IntAct/BioGRID) [PMID 29568061]; MRPL3 (IntAct/BioGRID) [PMID 29568061]; MRPL32 (IntAct/BioGRID) [PMID 29568061]; MRPL37 (IntAct/BioGRID) [PMID 29568061]; MRPL38 (IntAct/BioGRID) [PMID 29568061]; MRPL39 (IntAct/BioGRID) [PMID 29568061]; MRPL4 (IntAct/BioGRID) [PMID 29568061]; MRPL40 (IntAct/BioGRID) [PMID 29568061]; MRPL41 (IntAct/BioGRID) [PMID 29568061]; MRPL42 (IntAct/BioGRID) [PMID 29568061]; MRPL43 (IntAct/BioGRID) [PMID 29568061]; MRPL44 (IntAct/BioGRID) [PMID 29568061]; MRPL45 (IntAct/BioGRID) [PMID 29568061]; MRPL46 (IntAct/BioGRID) [PMID 29568061]; MRPL47 (IntAct/BioGRID) [PMID 29568061]; MRPL49 (IntAct/BioGRID) [PMID 29568061]; MRPL50 (IntAct/BioGRID) [PMID 29568061]; MRPL53 (IntAct/BioGRID) [PMID 29568061]; MRPL58 (IntAct/BioGRID) [PMID 29568061, 32877691]; MRPS10 (IntAct/BioGRID) [PMID 29568061].
PDK1 interacts with MRPS11 (IntAct/BioGRID) [PMID 29568061]; MRPS14 (IntAct/BioGRID) [PMID 29568061]; MRPS16 (IntAct/BioGRID) [PMID 29568061]; MRPS18A (IntAct/BioGRID) [PMID 29568061]; MRPS18B (IntAct/BioGRID) [PMID 29568061]; MRPS2 (IntAct/BioGRID) [PMID 29568061]; MRPS22 (IntAct/BioGRID) [PMID 29568061]; MRPS23 (IntAct/BioGRID) [PMID 29568061]; MRPS24 (IntAct/BioGRID) [PMID 29568061]; MRPS25 (IntAct/BioGRID) [PMID 29568061]; MRPS26 (IntAct/BioGRID) [PMID 29568061, 32877691]; MRPS27 (IntAct/BioGRID) [PMID 29568061]; MRPS30 (IntAct/BioGRID) [PMID 29568061]; MRPS31 (IntAct/BioGRID) [PMID 29568061]; MRPS33 (IntAct/BioGRID) [PMID 29568061]; MRPS34 (IntAct/BioGRID) [PMID 29568061]; MRPS35 (IntAct/BioGRID) [PMID 29568061]; MRPS5 (IntAct/BioGRID) [PMID 29568061]; MRPS6 (IntAct/BioGRID) [PMID 29568061]; MRPS7 (IntAct/BioGRID) [PMID 29568061]; MRPS9 (IntAct/BioGRID) [PMID 29568061]; MRRF (BioGRID) [PMID 32877691]; MT-CO2 (IntAct) [PMID 33152664]; MTERF3 (IntAct) [PMID 28892042]; MTERF4 (IntAct) [PMID 28892042].
PDK1 interacts with MTG2 (IntAct) [PMID 28892042]; MTHFD1L (IntAct/BioGRID) [PMID 29568061]; MTHFD2 (IntAct/BioGRID) [PMID 29568061]; MTIF2 (IntAct/BioGRID) [PMID 29568061, 32877691]; MTIF3 (BioGRID) [PMID 32877691]; MTNAP1 (IntAct/BioGRID) [PMID 29568061]; MTOR (BioGRID) [PMID 24516643]; MTRES1 (BioGRID) [PMID 32877691]; MTRF1L (IntAct/BioGRID) [PMID 29568061, 32877691]; MYC (BIND) [PMID 12808131]; MYH1 (IntAct/BioGRID) [PMID 26496610]; NARS2 (IntAct/BioGRID) [PMID 29568061]; NDUFA12 (IntAct/BioGRID) [PMID 29568061]; NDUFA2 (IntAct/BioGRID) [PMID 29568061]; NDUFA5 (IntAct/BioGRID) [PMID 29568061]; NDUFA6 (IntAct/BioGRID) [PMID 29568061]; NDUFA7 (IntAct/BioGRID) [PMID 29568061]; NDUFA9 (IntAct/BioGRID) [PMID 29568061]; NDUFAB1 (IntAct) [PMID 28892042]; NDUFAF1 (IntAct/BioGRID) [PMID 29568061]; NDUFAF2 (IntAct/BioGRID) [PMID 29568061]; NDUFAF3 (IntAct/BioGRID) [PMID 29568061]; NDUFAF5 (IntAct/BioGRID) [PMID 29568061]; NDUFAF7 (IntAct/BioGRID) [PMID 29568061]; NDUFS1 (IntAct/BioGRID) [PMID 29568061].
PDK1 interacts with NDUFS2 (IntAct/BioGRID) [PMID 29568061]; NDUFS3 (IntAct/BioGRID) [PMID 29568061]; NDUFS4 (IntAct/BioGRID) [PMID 29568061]; NDUFS5 (IntAct/BioGRID) [PMID 29568061]; NDUFS6 (IntAct/BioGRID) [PMID 29568061]; NDUFS7 (IntAct/BioGRID) [PMID 28514442, 29568061, 33961781]; NDUFV1 (IntAct/BioGRID) [PMID 29568061]; NDUFV2 (IntAct/BioGRID) [PMID 29568061]; NECTIN3 (IntAct/BioGRID) [PMID 26496610]; NFS1 (IntAct/BioGRID) [PMID 29568061]; NIPSNAP3B (BioGRID) [PMID 33961781]; NME2P1 (BioGRID) [PMID 28514442, 33961781]; NME4 (IntAct/BioGRID) [PMID 29568061]; NOA1 (IntAct) [PMID 28892042]; NPTN (BioGRID) [PMID 33961781]; NPY2R (BioGRID) [PMID 33961781]; NRBP2 (IntAct/BioGRID) [PMID 26496610]; NRDC (IntAct/BioGRID) [PMID 29568061]; NSFL1C (IntAct/BioGRID) [PMID 26496610]; NSUN4 (IntAct) [PMID 28892042]; NT5DC2 (IntAct/BioGRID) [PMID 29568061]; NT5DC3 (IntAct/BioGRID) [PMID 29568061]; NUDT19 (IntAct/BioGRID) [PMID 29568061]; OAT (IntAct/BioGRID) [PMID 29568061]; OGDH (IntAct/BioGRID) [PMID 28892042, 29568061].
PDK1 interacts with OTX2 (BioGRID) [PMID 33961781]; OXCT1 (IntAct/BioGRID) [PMID 29568061]; OXLD1 (BioGRID) [PMID 26186194, 28514442, 33961781]; OXSM (IntAct/BioGRID) [PMID 29568061]; PAK2 (BioGRID) [PMID 33961781]; PCDHGB1 (BioGRID) [PMID 33961781]; PDE12 (IntAct/BioGRID) [PMID 29568061]; PDHA1 (IntAct/BioGRID/HPRD) [PMID 7782287, 12676647, 22195962, 24486017, 26186194, 27505672 and 3 more]; PDHB (IntAct/BioGRID/HPRD) [PMID 7864652, 26186194, 28514442, 28892042, 29568061, 33961781]; PDHX (IntAct/BioGRID/HPRD) [PMID 7864652, 26186194, 28514442, 29568061]; PDK2 (IntAct/BioGRID/HPRD) [PMID 12573248, 26186194, 26496610, 28514442, 28892042, 29568061 and 2 more]; PDK3 (IntAct/BioGRID) [PMID 26186194, 26496610, 28514442, 28892042, 29568061, 33961781]; PDK4 (BioGRID) [PMID 28514442, 33961781]; PDP1 (IntAct/BioGRID) [PMID 29568061]; PDPR (IntAct/BioGRID) [PMID 29568061]; PIK3CA (BioGRID) [PMID 21041639]; PKN1 (BioGRID) [PMID 10753910]; PKN2 (IntAct/BioGRID) [PMID 10753910, 17110931]; PMPCA (IntAct/BioGRID) [PMID 29568061, 32877691]; PMPCB (IntAct/BioGRID) [PMID 29568061]; PNPT1 (IntAct/BioGRID) [PMID 29568061]; POLDIP2 (IntAct/BioGRID) [PMID 29568061]; POLG (IntAct/BioGRID) [PMID 29568061]; POLRMT (IntAct) [PMID 28892042]; PPA2 (IntAct/BioGRID) [PMID 29568061].
PDK1 interacts with PPIF (IntAct/BioGRID) [PMID 29568061]; PRDX3 (IntAct/BioGRID) [PMID 29568061]; PREPL (IntAct/BioGRID) [PMID 29568061]; PRKN (BioGRID) [PMID 35256949, 35509820]; PTCD1 (IntAct/BioGRID) [PMID 28892042, 29568061]; PTCD3 (IntAct/BioGRID) [PMID 29568061]; PTPN6 (BioGRID) [PMID 19591923]; PYCR1 (IntAct/BioGRID) [PMID 29568061]; PYCR2 (IntAct/BioGRID) [PMID 26496610, 29568061]; PYCR3 (BioGRID) [PMID 33961781]; PYURF (IntAct/BioGRID) [PMID 29568061]; QRSL1 (IntAct/BioGRID) [PMID 29568061]; RALGDS (BioGRID) [PMID 11889038]; RAMP2 (BioGRID) [PMID 33961781]; RASSF8 (IntAct/BioGRID) [PMID 26496610]; RIMS1 (IntAct/BioGRID) [PMID 26496610]; RPS6KB1 (IntAct/BioGRID) [PMID 11733037, 17110931]; RPTOR (BioGRID) [PMID 12150926, 24516643]; RTN4IP1 (IntAct/BioGRID) [PMID 29568061]; SARS2 (IntAct/BioGRID) [PMID 29568061]; SDHA (IntAct/BioGRID) [PMID 29568061]; SDHB (IntAct/BioGRID) [PMID 29568061]; SGK1 (BioGRID) [PMID 17314099]; SGK3 (IntAct) [PMID 16888620]; SHMT2 (IntAct/BioGRID) [PMID 29568061].
PDK1 interacts with SIRT3 (IntAct/BioGRID) [PMID 29568061]; SLC18A1 (BioGRID) [PMID 28514442, 33961781]; SLC22A2 (BioGRID) [PMID 33961781]; SLC22A4 (BioGRID) [PMID 33961781]; SLCO4C1 (BioGRID) [PMID 33961781]; SLIRP (IntAct/BioGRID) [PMID 28892042, 29568061]; SPG7 (IntAct/BioGRID) [PMID 26496610]; SPRYD4 (IntAct/BioGRID) [PMID 29568061]; SRCAP (IntAct/BioGRID) [PMID 26496610]; SSBP1 (IntAct/BioGRID) [PMID 29568061, 32877691]; SSR2 (BioGRID) [PMID 33961781]; STXBP2 (IntAct/BioGRID) [PMID 26496610]; SUCLA2 (IntAct/BioGRID) [PMID 29568061]; SUCLG1 (IntAct/BioGRID) [PMID 29568061]; SUCLG2 (IntAct/BioGRID) [PMID 29568061]; SUPV3L1 (IntAct/BioGRID) [PMID 29568061]; TACO1 (IntAct/BioGRID) [PMID 29568061]; TARS2 (IntAct/BioGRID) [PMID 29568061]; TBRG4 (BioGRID) [PMID 32877691]; TCP1 (IntAct/BioGRID) [PMID 32707033]; TFB1M (IntAct) [PMID 28892042]; THEM4 (IntAct/BioGRID) [PMID 29568061]; THG1L (IntAct/BioGRID) [PMID 29568061]; THNSL1 (IntAct/BioGRID) [PMID 29568061]; THRAP3 (IntAct/BioGRID) [PMID 32707033].
PDK1 interacts with TIMM13 (IntAct/BioGRID) [PMID 29568061]; TIMM44 (IntAct/BioGRID) [PMID 29568061]; TNK2 (BioGRID) [PMID 25257795]; TRAP1 (BioGRID) [PMID 34079125]; TRIM47 (IntAct/BioGRID) [PMID 26496610]; TRIM67 (BioGRID) [PMID 36215168]; TRMT10C (IntAct/BioGRID) [PMID 29568061]; TRMT11 (IntAct/BioGRID) [PMID 29568061]; TRMT5 (IntAct/BioGRID) [PMID 29568061]; TRMT61B (IntAct/BioGRID) [PMID 28514442, 29568061, 33961781]; TRUB2 (BioGRID) [PMID 32877691]; TSFM (IntAct/BioGRID) [PMID 29568061]; TTR (BioGRID) [PMID 33961781]; UBE2O (BioGRID) [PMID 36068586]; UQCC1 (IntAct/BioGRID) [PMID 29568061]; UQCC2 (IntAct/BioGRID) [PMID 29568061]; UQCRFS1 (BioGRID) [PMID 33961781]; USP4 (BioGRID) [PMID 22347420]; VARS2 (IntAct/BioGRID) [PMID 29568061]; VKORC1 (IntAct/BioGRID) [PMID 26496610]; VWA8 (IntAct/BioGRID) [PMID 26496610, 29568061]; WARS2 (IntAct/BioGRID) [PMID 29568061]; XRCC6 (IntAct/BioGRID) [PMID 21900206]; YARS2 (IntAct/BioGRID) [PMID 28892042, 29568061]; YBX1 (IntAct) [PMID 28892042].
PDK1 interacts with YWHAQ (HPRD) [PMID 19010391]; ZNFX1 (IntAct/BioGRID) [PMID 26496610].